positive regulation of glucose metabolic process
Homo sapiens, miEAA, miRPathDB GO Biological process mature

microRNAs (14):
hsa-miR-126-3p, hsa-miR-133b, hsa-miR-135a-5p, hsa-miR-138-5p, hsa-miR-184, hsa-miR-200b-3p, hsa-miR-200c-3p, hsa-miR-203a-3p, hsa-miR-22-3p, hsa-miR-27a-5p, hsa-miR-339-3p, hsa-miR-429, hsa-miR-451a, hsa-miR-9-3p
